hsa-miR-3713
Homo sapiens, Harmonizome dataset TargetScan Predicted Nonconserved microRNA Targets

Link: http://www.targetscan.org/cgi-bin/targetscan/vert_70/targetscan.cgi?mirg=hsa-miR-3713
Set type: microRNA
Association: target gene-microRNA associations predicted using nonconserved miRNA seed sequences
Measurement: association by computational motif search

Genes (155):
SEC22A, LINC02915, PIK3CD, RNASE9, CCRL2, NR2E3, PRMT6, CTSL, ANGPTL7, TRIOBP, DCAF5, FSTL1, SLC30A10, MTMR11, DSC3, UPF1, GAGE1, DNAJC6, COX6B2, COL5A2, CD83, TRIM44, SLC67A1-AS, TBC1D5, MAP3K9,
FASLG, ALDH1A3, NIPAL3, AK3, RMI2, RICTOR, NLRP9, DNM3, ZNF626, PTPRQ, TMBIM1, SSTR1, RGP1, HDAC8, ZNF829, SFXN1, AGPS, ABCB5, CEP104, TOB1, CDK1, PARP14, ZNF639, ANKRD34B, CDADC1,
AKAP14, DCAF4L1, DIP2A, CCSAP, BHLHE41, ABI2, SCG5, PDLIM5, JTB, ARHGEF38, ARNT, CHAC2, LRCH3, EFS, VPS45, ZBTB8A, VKORC1L1, ACKR4, FCGR1BP, BTN3A2, ERLIN2, DSN1, ZNF254, DSTYK, FGFRL1,
PCDHB12, PRPF39, YOD1, ATAT1, PHF6, TMEM107, NUP35, PTCHD4, TBC1D4, RNF7, GNG10, DNAJC25-GNG10, NOTCH2, SRP72, UQCR11, IMPA1, TYW3, SOX30, SNRPE, GABRB2, PLB1, CEBPA, TMEM154, SPTBN1, CYLC2,
FCGR1A, EIF2B2, SEPHS1, WDR48, ERMAP, SLC25A46, STRN3, EML1, PCID2, RCOR3, CNIH1, TRMT5, CDKN2B, SEMA5A, TNFRSF9, PIBF1, ZNF557, C1QTNF9, TLCD2, ARL15, SERP2, NXPH2, ZBED11, GUCY1B1, POLR3GL,
SELENOP, RERG, SETBP1, LGR6, TMPRSS11BNL, CFAP119, HDC, TNFSF11, GPR26, BMPR1A, MDC1, SUCLA2, MRPL17, KLRC1, CDH11, ZNF24, MARCHF7, POU5F2, SPDYA, CDCP1, DCUN1D1, PAPSS2, PLEKHB1, COA3, ZNF521,
NEK11, PDIA4, SLC34A1, FBXO11, HBS1L
